WDR25 (Homo sapiens): relations recorded in MSigDB transcription factor motif sets

WDR25 has its expression controlled by FOXO4; MYOD1; MYOG; REPIN1.